Organism: Gallus gallus
Source: Gene Ontology annotations
Aspect: biological process
Evidence codes: IEA electronic annotation

Genes annotated directly (1):
- DRD3 (dopamine receptor D3): involved in, IEA

GO term: behavioral response to cocaine
Any process that results in a change in the behavior of an organism as a result of a cocaine stimulus.
Identifier: GO:0048148
Synonyms: behavioural response to cocaine
Parent terms: is a adult behavior; part of response to cocaine
